NCI-H1092
Homo sapiens, Harmonizome dataset Klijn et al., Nat. Biotechnol., 2015 Cell Line Gene Expression Profiles

disease: carcinoma; classic small cell lung cancer (lung primary) (Cell Line Ontology, CLO_0007980)

Set type: cell line
Association: gene-cell line associations by differential expression of gene across cell lines
Measurement: gene expression by RNA-seq

High expression (1640):
DNAJC11, LOC100129518, ICMT, NAA40, THAP3, USP27X, IQCC, HP1BP3, ACAT2, ZSCAN30, USP27X-DT, LOC100506985, TNFRSF25, SSRP1, HTATSF1, CBX5, CASD1, HNRNPR, ATRX, ZSWIM5, HSBP1, ATP6V0E2-AS1, FANCA, ACVR1C, LOC644961,
SMPD3, LINC00641, HMGN2, CPSF7, C21orf58, CDK10, NASP, RCAN3, PSMA3-AS1, HIRIP3, MAZ, NPPA, KMT2C, TMEM106C, VPS26B, NPPA-AS1, PNN, ABAT, PER3, PXYLP1, LOC171391, GNG4, SNORA55, DGCR8, ZNF213-AS1,
CROCCP3, LUC7L2, SPTBN5, HNRNPDL, PPP1R3E, KLHL27, TLE5, CENPF, PABPC4, IPO9, ZMPSTE24, MADD, UBN2, SF1, CIPC, RAD52, MT-ND5, ZFHX3, TARDBP, CCDC154, MIAT, ZNF3, GNAZ, MAN1C1, NEB,
PPIE, ZBTB48, PKD1L3, GPBP1L1, AFG3L1P, FLJ22184, RIMKLA, LOC100506127, ARHGEF7, DCDC2B, TUG1, ARID4A, MAPK8IP1, CHN2, DIP2A, CREBZF, TCP1, ARID1A, POLD3, TXNDC16, AKT3, GSE1, DOCK3, CADPS2, PSD,
ABCA3, RNF207, CEP295, LOC100506730, CBFA2T2, CHRM4, CCDC102B, GCH1, MATCAP1, LOC100507412, SRRM3, ZMYM3, RAB26, PLEKHG5, ERVK13-1, GTF2I, PDE6B, RHBDL3, INCENP, UPF3A, PHF2, ZACN, ZFP90, MASP2, CACNA1I,
SENP1, MTMR1, SPEN-AS1, GPR179, MTOR, NUP160, H2BC18, ASPM, TSPYL2, GBA2, RTN3, PPIEL, KLF12, SP4, SLC34A3, DHX9, DPY19L2P2, TRIM9, ZNF821, ZNF713, CSTPP1, AGPAT4, PRPF39, TP53I11, ZNF10,
SRRT, ZNF397, TCF12, TTC28-AS1, STMN1, PHF8, BRICD5, IFT140, SLC25A53, CKAP5, DDC, ZFP91, GPRASP1, FGD5-AS1, CDK8, UCP3, ZC3H6, EYA3, SEPTIN3, KDM1B, PDIK1L, MFSD6, TRIT1, AK9, LOC100506518,
AFDN, ABLIM2, DDX17, NYAP1, BACE1, UNC79, DOC2A, NUP58, NFIB, JAM3, MZT1, H2BC20P, MAPRE2, COQ7, RNF224, HNRNPA2B1, MTURN, ZKSCAN1, PHF14, KCNAB3, UBE2E3, CELF1, MYO7A, CCDC30, MEAF6,
TMEM181, PHF13, WDR7, SH2B1, TERF2IP, SMC1A, SRSF5, SRCAP, FAR1, ARHGAP32, SLX4, SGCE, SLC36A4, FAM120B, CCNT2, HNRNPU, ZMYM2, HOXA-AS3, ZNF407, STXBP5L, PUM1, SRRM2, CPLANE2, CCAR2, CLCN6,
MTMR7, LCORL, GDI1, INSRR, POLI, LOC202181, NUCKS1, ADAM22, PI4KA, ICA1L, PGAP1, COL9A2, RBBP4, LPGAT1, KAT8, LOC730098, TBC1D24, CORO7, FOXJ3, SETD4, TRMT10B, RERE, CORO7-PAM16, CACNA1A, ZNF24,
TET2, MYCL, SPAG8, RCC2, KALRN, SCMH1, MFSD2A, TBP, CNIH2, CMIP, SYP, CHD6, SFPQ, LINC01089, LOC100128416, EFR3B, KHDC4, HCFC2, EPC2, WDR27, GRIP1, PJA1, ZNF862, PEG10, RNF214,
QSOX2, LHX4-AS1, ANKRD10-IT1, TRIM36, NAP1L4, SRRM1, CAP1, LRRC74BNL, CLK1, UNC13B, DMTF1, MARCHF6, H2BC21, BAZ1B, KIF24, WTAP, SLC18A2, DHPS, GET1, LINC01560, RCOR3, GRK4, PTOV1-AS1, ZNF532, CCDC14,
GINS2, DCTN3, MBNL3, H2AZ2, NDUFB11, CFAP70, PSIP1, DYRK1A, LDB3, HCN3, GUSBP11, MEIOB, LANCL2, RADX, LOC286437, EIF4G3, TP53BP2, ZBTB40, SEPT5-GP1BB, SLIT1, RAP2A, SLC29A4, LOC145837, ARR3, ARHGAP33,
RBM4B, DEAF1, CLCN5, WDFY3, RPRD1A, TMEM121B, PABPN1, EXOSC10, CNTLN, CABP7, FADS1, SEPTIN5, PAXIP1-DT, C2orf92, RPGRIP1L, CEP41, SFI1, ASRGL1, PAXBP1-AS1, TMEM150C, RPS15AP10, SPIN4, CDCA8, AP3M2, DZIP3,
PCNT, HECTD4, RBM26, SRSF10, FLRT1, ID2-AS1, MAML3, WASH3P, BCL2L2-PABPN1, ZDHHC13, HUWE1, ATG10, ZBED5, PDCL3P4, PCM1, THAP7-AS1, DICER1-AS1, SCAI, HERC2, ELAPOR2, FARP1, PHF10, RLF, DOP1B, PKD1,
TNKS, SMARCAD1, HDAC6, ZNF510, GNAO1, DMC1, C11orf16, AP4M1, NOL9, KLHL41, AUTS2, TMEM175, KIAA1549, MAPK8IP3, HCFC1, ZNF674-AS1, BBS1, SRSF4, RFX3, PPT1, COG4, ITFG2, LRBA, ABCA5, LOC100288152,
BRWD1, NFYB, CCDC15, TMPRSS6, ARGLU1, NONO, KCNN1, ATP9B, LRRC75A, NUF2, MYO1D, SEC11C, GIGYF1, NUMA1, MALAT1, ZNF81, MARCKSL1, TUBA1A, HERC2P2, GLCCI1, CAMK2B, RASL11B, ZCCHC14, ODAD3, FAM76B,
FAM227A, LAMTOR3, SMAD4, PILRB, TSHZ1, WDR6, SYT7, LOC729088, MED14, SMYD3, TTC13, WNK1, PHC2, CCDC40, ATP6V0E2, KLC1, CYP2D6, C22orf39, ZNF785, TUT1, HSD11B2, ZFHX2, NXF1, NBPF1, DAGLA,
LOC729603, SESTD1, SUGP2, ZBTB44, ZDHHC21, KIF14, PLEKHB1, COX20, ZNF620, TTC3, ANKRD24, SPPL2B, ZNF248, CFAP119, ZNF767P, ZNF276, PACRGL, CCP110, SLC26A5, CHD5, ZNF117, RBFOX2, MTMR9LP, SESN3, AHI1,
CCDC34, XPO7, PDE5A, RPL23AP53, TECTA, CDK5R1, REV3L, LOC100129148, SENP7, OCRL, ARVCF, SNORA29, ASH1L, GNAQ, MICAL1, KIF1B, FNDC5, KMT2A, CENPT, ZFP91-CNTF, NRCAM, LOC100128288, ACYP1, LYG2, ARRDC1-AS1,
BMP8B, PCLO, ADAMTS13, UBXN2B, ESPN, MYEF2, FGD3, SRCIN1, FUS, DYNC1LI2, CPSF6, PARP1, GAD1, GPR62, SLIT2, RAPGEF4, PRSS53, ELF2, SMG7-AS1, RALGPS1, MIR3917, CBFB, ZNF236, PLEKHJ1, WDR19,
VWA5B2, ZNF782, BRD3, CDKN2D, RSF1, PHF21A, WDR97, EML5, CDC25B, PTENP1, GKAP1, IST1, YTHDC1, RSKR, BRD7, AMBRA1, RNF40, FAM13A-AS1, ARID2, SNRNP200, NOS1AP, CFAP43, TXNL4A, CYTH2, YPEL1,
PRELID3A, NAAA, DNALI1, CPE, SLC16A8, GLYR1, TEAD1, DDX11, CCDC28B, MED25, GPR137C, SNORA20, PACS2, LRRC37A4P, RAB11FIP3, CCDC183, FAM120A2P, ZNF407-AS1, TRIM24, ARMCX5-GPRASP2, BAIAP3, MAST1, TMEM164, POGZ, HNRNPH1,
RAB3IP, C11orf58, CTXN1, BACE1-AS, NAA16, BCR, SOS2, RSRC2, ZNF596, MAP2, TSSK3, ZNF124, ZNF250, WNK2, CCNE2, TOP2A, KIAA1614, SRP9, RBM33, APOL4, PHKG1, VPS13A, VCF2, RABGAP1L, EOLA1-DT,
LINC00342, CATSPER2, NINL, TUBA1B, LNX1, HES6, RNF38, TIA1, APC2, MYL5, ATL1, LUC7L3, FAM13A, HDHD2, ZNF445, SZRD1, MCF2L2, UBR7, SATB2, ANGPT2, CAMSAP1, C9orf72, MCM3AP-AS1, ZNF398, TMEM169,
SKOR1, SCUBE3, THOC2, SPEN, MTFR1L, CFAP44, SMARCC2, GPATCH2, KCNH2, SOCS4, ARL6IP1, SBK1, C8orf33, HNRNPUL2, DNASE1L2, YLPM1, EZH2, LOC100653061, PDPK1, CCNF, PPIL2, MEST, UBE2R2, ARHGEF9, PRKACA,
NSD3, ZBTB18, SYN1, IL18BP, PARP2, CDON, LOC100507577, NR2C2, ZNF263, TNFRSF11A, C2orf81, ZFTA, CHD7, MRTFB, TRAPPC8, CNOT7, DMAP1, RPL22, BRD10, STX1A, PHTF2, OBI1, MYLK3, ARID4B, KCNIP4,
TRIM66, MYADML2, SON, ATG16L2, VAMP2, ANKRD36, NCAPD3, ZNF672, MUTYH, ERI3, MDGA1, SRPK3, PRPF3, EFHC1, USP20, NDUFA6-DT, CTPS1, NSG1, GPRASP2, PREPL, KIF5A, KIDINS220, MTCL3, LUC7L, TFDP1,
HPCA, PCGF3, CDIPTOSP, STMP1, ZKSCAN2, LINC01004, EXTL3, DLGAP3, GRIPAP1, CELF5, NSD2, FBXL16, ATXN2L, SZT2, MCTS1, POU2F1, MAGI2, LOC81691, LOC645513, EME2, POLA2, SPTB, C1QL3, CASC2, ERCC6L2-AS1,
S100PBP, RELCH, CEP43, CELSR3, MIB1, RAPGEF5, GNRH2, FAN1, SPATA6L, RSRP1, CRAMP1, PDCD4-AS1, ONECUT2, LOC338667, CAMSAP2, ZBTB14, CAMK1D, MANEAL, FANCC, C17orf75, GALR2, CLSPN, ZBTB41, SRSF1, VBP1,
KDM5A, THAP5, ZMAT5, ZBTB5, LOC100130027, TAOK2, LINC02210, WDR24, PHEX, SPATA33, KHDRBS1, BAZ2B, RABL2A, THRAP3, TLE2, FAM168A, TIGD3, MECP2, SAXO4, ANKRD10, PAXBP1, HAGH, INO80E, CCDC183-AS1, SLC37A1,
BICDL1, DCHS1, OTUD3, MT-TS2, PTP4A3, NKTR, PDZD4, LOC100510710, TSTD2, GNG3, SMA4, NAALADL1, RBM6, PDXP, ENO2, ZNF271P, THTPA, ACVR2B-AS1, HNRNPH3, GDF9, ZDHHC17, B4GALNT4, KAT6A, ING3, C18orf54,
NUDT21, RGS3, TRAF3IP2-AS1, DCAF16, NAPB, GPRASP3, TIAM1, CATSPERQ, LFNG, DNAJA1, SDCCAG8, HMGB2, BIVM, APBA1, ZNF764, EMSY, RBMX, C2CD5, GBA1LP, VASH1, PARP6, LINC01000, EDC4, TUBGCP3, USP11,
ZBTB1, ASB8, ALG9, ZNF664, SNX19, ZNF333, MTMR9, KLRA1P, LOC100130219, MRPL18, MYCBP2, SCARB2, ACIN1, MEGF11, COL2A1, FAM117B, ELP1, GNRHR, DLL4, FANCL, FP6628, DOP1A, CENPC, LOC100507373, TMTC4,
HTT, MICAL2, KIF28P, LINC01521, PGGHG, EVL, DNAJC9-AS1, KMT5B, LOC100287497, DRC8, RNF187, MIR570HG, PAXIP1, ADCY9, RUNDC3B, ZIC2, CUTALP, KLHL2, ILF3, BCOR, TFCP2L1, USP48, PNISR, TLCD5, SYT2,
SNAPC3, POLA1, APBB1, PABIR1, TPR, MUC6, MAPT, ZBTB8A, LINC00339, TMEM8B, BSN, CTCF, PNPLA7, SYNE2, PSD3, MED12L, SYT11, PGP, FAM193A, STAG2, TMOD2, PI4KAP1, FLVCR1, TMCC2, MPC1,
DNAH2, LOC653712, PIK3R2, RPTOR, SUPT16H, RRAGB, HNRNPD, IL11RA, THRA, EXD3, ELAVL1, FNBP4, KAT6B, SCG5, TNRC6A, RSBN1L, RAG1, AKAP9, CENPV, ROBO1, CASTOR3P, KIFC2, L3MBTL1, FBXO15, KAT5,
DLL3, SUN1, FOXH1, SNORD97, GRIK5, LOC646903, IP6K2, WSB2, LOC401127, AVIL, KLHDC1, TLCD3B, LOC100130548, PBRM1, GTF3C1, TMEM132A, STARD9, PRPH, CHD8, HNRNPUL2-BSCL2, PTCH2, CPEB3, MCF2L, GDAP1, PHF6,
LRTOMT, CERS6, H1-10, AMOTL1, GATAD2B, JPH4, TOGARAM1, FOXRED1, HMGB3, IFT74, UNC13A, CYP2D7, PAQR3, KRIT1, AMH, ZMIZ2, AHDC1, KIAA0586, RBBP8, MAP3K4, MAGIX, ZFAT, TMEFF1, ELOA-AS1, ZNF516,
LOC646471, SLFNL1-AS1, TUBA8, PRDM10, GSK3B, AGO3, VPS45, RIF1, MSMP, KCTD7, KIF4A, MSI1, ZNF692, WDR13, TOPORS, IVNS1ABP, SRSF6, SPSB3, ZNF396, UBR4, CDH24, ANKRD53, UBQLN2, URB2, BMAL1,
CCDC136, SRSF11, NSUN5P2, ZBED11, HDAC9, SMAD9, MIR4292, SNHG10, STRADA, KMT5C, MT-TL2, RASD2, TMOD1, CRNDE, H1-0, C1QTNF3, ZNF302, PAN2, CCDC191, CROCC, ZSCAN21, LOC100506538, KLHL22, CARMIL3, CLEC16A,
HIP1, DMXL2, ZFP69B, RGL4, LOC100133315, AACS, ZFP1, NSUN5P1, ST3GAL3, LOC646214, DCAF5, SEPTIN11, FRAS1, KNTC1, CDK14, SLC9A3, HECTD2, UPF3B, LOC654342, WDR90, OFD1, GNRHR2, PRRC2B, ZNF517, MDM4,
WDTC1, FAM168B, GFOD2, RBM39, ADAT1, ZNF337, SLC25A40, LOC401320, SS18L1, CALM1, ANKRD19P, RBM4, GSTA4, FBXW4P1, TMEM151B, ZNF195, ELAC1, DCAF12, SCG2, SMG7, CELF3, FBF1, EOLA2-DT, LINC01431, ZXDC,
CFAP418, LOC150776, CEP85, HNRNPK, HINT2, SPTBN2, MORC3, NAIP, NRIP2, TMEM128, RAB36, LOC100129216, CARF, CACNA1H, IFT80, RAF1, RBM10, FOXO6, EBLN3P, KIRREL3, ACAD8, ATP8A1, ZC3H7A, TMEM222, C2CD3,
DYNLT2B, CACNA1C, UBE2T, HERC2P9, UBE2I, ING4, DDX51, SEMA6C, POLE, C1orf226, SMG9, SLC2A12, STPG3-AS1, DRC4, DMPK, CACNA2D2, UBXN11, RRM1, DPYSL2, ZNF559, SYNJ1, SOCS7, C1orf50, MRE11, WDR83,
METTL3, ZNF41, SEC31B, LOC646719, MACF1, PRDX2, ERCC6L2, FOXM1, EP300, NEK2, LSM14B, SPG7, CEP112, HSPA2, LOC389765, RBM23, SCAPER, PRRC2C, TSSK4, SIAH1, TROAP, RSPRY1, DYRK1B, CEP170, BMP8A,
ING1, DDX23, NECAP1, KDM1A, INTS7, TAF9B, ZC2HC1C, TSPYL4, PRDM15, CLGN, CDKN1B, LOC100507437, GTPBP1, CNOT1, PTMS, RHBDD2, LOC100129917, NRXN2, MMEL1, RAB2B, MRFAP1L1, ADAM1A, LOC100130547, ZNF132, SREK1,
ANKRD17, POMT2, ZMYM4, ERV3-1, TMEM145, DCAF7, MT-ND4L, HIRA, SLC4A8, FRY, DDB1, AK7, IFT122, STPG3, REC8, TRIM44, ADGRV1, ZNF594, MARF1, DDHD2, URAHP, STX2, SCNN1A, INPPL1, DCAF10,
MBD3, NSL1, PUS3, INKA2, ATP6V0A1, HOXB3, RBBP7, PFKFB2, NVL, RSPH4A, ZBTB33, REV1, MAMDC4, CAVIN4, RIBC1, WHRN, CNKSR3, EML6, ARHGEF39, PDE4DIP, ZNF775, NPAT, SLC49A3, MTERF4, ODAD4,
PROCA1, TTLL7, CDKN1C, SECISBP2, SLC25A14, CFAP410, HSDL1, PLEKHM3, GRIK1, STX1B, MSH2, ANKRD36C, IRF2BP2, PKD1P1, MT-TH, VPS9D1, AIRIM, OTUD6B-AS1, SMIM11, CDKN2C, RNF138, MIR17HG, REEP1, INTS3, COLQ,
UBE2G2, PLCD4, FTO, VDAC3, LOC399491, CFAP20DC, USP18, EP400, ENKD1, FBXO43, SYNC, PXMP2, SMIM45, RGS16, LOC100129924, ARFGAP3, NAV2, UCP2, PPP1R12B, PKLR, CCNP, TOPBP1, ZNF83, RBBP5, BMS1P20,
NUP133, CHN1, LMBRD2, JADE3, TSSK2, CIART, ADGRL1, CEP85L, FRMD3, GLB1L2, DISP2, PRKAR1B, TAPT1, PPP3CA, CHD9, KMT2E, HNRNPA3, SC5D, FLJ38717, ATP2A3, ATG13, KBTBD2, WWOX, MBD1, CDC7,
PRR14, LINC01126, RRN3, LIG4, ZNF384, ZBTB20, TMX4, PKNOX1, ELMOD2, PHOSPHO2, SYCE2, TMX2, STXBP1, GRIN3A, CGGBP1, AKAP8L, ADSS1, CAMK2N2, HERC2P10, CFAP61, AGPAT5, MIR3605, YY2, TET1, LOC642852,
FZR1, HAUS3, CPAP, PIN4, REEP2, LINC00294, GALT, ZNF182, CHRNB2, SCAMP5, SLC17A7, TRIM3, TOB1-AS1, CEP97, LOC100505951, CRHR1, TADA1, EIF4ENIF1, PKIB, ZNF778, FIGNL1, TLE6, CCDC74A, LOC100287808, GNRH1,
PELI2, LRRC34, TRRAP, LOC100289511, PNPLA8, ARMH1, PPM1A, TSC2, DNAJC3-DT, GPRIN1, DCUN1D2, C2CD2L, LINC00938, RUFY3, KIF21A, NPC1L1, FAM76A, CCDC162P, PPP1R3F, DNAJB13, LOC100130950, RMI1, CBX1, C2orf15, THAP7,
C20orf204, MCM4, MYLK4, FAM161A, GPC2, SANBR, RLIM, PJVK, LOC155060, DNMT3A, ERI2, SLC24A5, KCNH3, KIF22, MTSS1, CEP152, CASP2, CAND2, EPB41L4B, AGAP3, ENOPH1, H1-10-AS1, IMMP1L, PIANP, CDK5RAP3,
LINC00926, CTNNBIP1, FBXO10, PSKH1, KBTBD4, ANKRD50, MXD4, NAXE, PPFIA4, SARM1, COPG2, LINC00667, RABIF, SYTL4, CENPBD1P, PHACTR4, LOC100506276, NFX1, DPF1, DTX3, SPIRE2, DERL3, NT5DC2, PICK1, TCF4,
SLC25A25, CSNK1E, LOC100507501, MIS18BP1, KCTD13, QSER1, RBPJ, CCDC181, RBM5, DDX3X, POT1, ATP6V0B, OSBP, SIX1, GOLGA2P5, TECPR1, IRAG1, MST1P2, VPS4A, COQ8A, ZWINT, FBXL15, RUNDC3A, RC3H2, LTK,
NPTXR, ZNF514, USP21, RANBP10, ITGB1BP2, ZNF48, GSDMA, WEE2-AS1, ICA1, FAM171A2, USP2, PVRIG, ZFR2, YJU2B, MRPS14, LSMEM1, SLC25A25-AS1, HERC1, PLCG1, THAP12, MAP7D2, DOT1L, CEL, HSF4, UBR3,
AGO4, RASA4CP, C1QTNF3-AMACR, MIR3911, ANKRD6, BRSK2, CUL9, CLCN4, VESTAR, RAB41, NOXA1, NPDC1, WRN, LSM8, TM7SF2, DRC3, C18orf32, ZNF669, NUAK2, CKB, ZNF738, TULP4, BLTP1, GABARAPL2, EBF4,
ZNF266, FMC1, DLX2, MEX3B, JADE1, ZNF484, MICU2, VPS50, LOC643072, NFYC-AS1, AKR7L, TAF1A-AS1, CAMTA1, EXOC5, TRMT2A, MBIP, TPD52, MGC15705, DLG2, SPECC1L, LARP1B, SETD1A, CCSAP, LINC01003, NCR3LG1,
SACS, C14orf93, EMC10, RBM5-AS1, U2AF1, CDK5RAP2, CCDC39, PAM, PLEKHG4B, DENND4C, SAXO6, ANO8, ARFGEF3, DNAJC10, TXLNA, FOXP4, SMKR1, LOC644794, AMACR, LRP5L, HEMK2, SMARCA1, CEND1, BCL2, BRD8,
PHOSPHO2-KLHL23, DNAH14, ABI2, BEX3, PDE2A, LINC00174, SPTBN4, NEURL1B, SKIDA1, PPM1E, ZNF19, CCDC88B, SETD6, NME9, LMBR1, CDH26, PTAR1, SNRPD1, YAE1, NDUFA5, PCNX2, ARID1B, ZNF74, PTOV1, MIR4793,
MIR4453HG, PHIP, ZNF646, CACFD1, C1orf35, PITHD1, PNMA1, MDH1B, ZNF846, USP49, RASD1, HPX, HSPA12B, PLA2G6, GPT, SRD5A1, NCOA1, SDR39U1, PNCK, ARHGEF37, GLIS2, EPM2AIP1, SERGEF, IL17RB, NFATC2IP,
SETDB1, SUZ12P1, LOC100630923, SMG5, SOS1, CACNA1G, RBM25, SNORD14A, SMPD5, ERMARD, APOLD1, ARFGAP2, ZC3H18, PLXNC1, TNRC6B, FAM120C, ATP8B5P, TIGD7, ZDHHC11B, LRRC58, SP3, APLP1, CEP350, ACE, SAFB,
MSANTD3-TMEFF1, TRAPPC6B, TRIM46, TTC14, AKR7A2, FAM50A, EXOC3L1, XPR1, WSB1, TMCC1-DT, LOC100287015, SATB1, DENND11, ZNF33B, ZNF37BP
